Prognostic Breast Cancer Ajcc V10
Homo sapiens, Harmonizome dataset DisGeNET Gene-Disease Associations

Link: https://www.disgenet.org/browser/0/1/0/C4528580
Set type: disease
Association: gene-disease associations curated from genetic association studies
Measurement: genetic association by data aggregation from genome-wide association and other genetic association studies

Genes (8):
- ERBB2 (erb-b2 receptor tyrosine kinase 2)
- BRCA1 (BRCA1 DNA repair associated)
- CSF3 (colony stimulating factor 3)
- NEURL1 (neuralized E3 ubiquitin protein ligase 1)
- NEU1 (neuraminidase 1)
- PGRMC2 (progesterone receptor membrane component 2)
- PTPN2 (protein tyrosine phosphatase non-receptor type 2)
- CCL5 (C-C motif chemokine ligand 5)
